# dopamine catabolic process

Organism: Xenopus tropicalis
Source: Gene Ontology annotations
Aspect: biological process
Evidence codes: IBA biological aspect of ancestor

The chemical reactions and pathways resulting in the breakdown of dopamine, a catecholamine neurotransmitter and a metabolic precursor of noradrenaline and adrenaline.

Genes annotated directly (1):
- dbh (dopamine beta-hydroxylase (dopamine beta-monooxygenase)): involved in, IBA

Identifier: GO:0042420
Synonyms: dopamine breakdown; dopamine catabolism; dopamine degradation
Parent terms: is a dopamine metabolic process; is a catecholamine catabolic process
